Organism: Homo sapiens
Source: Human Phenotype Ontology gene annotations

Genes with this phenotype in their diseases (7):
- TAF4 (TATA-box binding protein associated factor 4): intellectual developmental disorder, autosomal dominant 73 (OMIM:620450, 1/1)
- MAU2 (MAU2 sister chromatid cohesion factor): Cornelia de Lange syndrome 7 (OMIM:621570, 3/13)
- PCGF2 (polycomb group ring finger 2): turnpenny-fry syndrome (OMIM:618371)
- COL11A2 (collagen type XI alpha 2 chain): otospondylomegaepiphyseal dysplasia, autosomal recessive (OMIM:215150)
- SMARCA4 (SWI/SNF related BAF chromatin remodeling complex subunit ATPase 4): intellectual disability, autosomal dominant 16 (OMIM:614609, 3/11)
- ARID1B (AT-rich interaction domain 1B): Coffin-Siris syndrome 1 (OMIM:135900)
- SMARCA2 (SWI/SNF related BAF chromatin remodeling complex subunit ATPase 2): intellectual disability-sparse hair-brachydactyly syndrome (OMIM:601358, 29/38)

Genes in whose patients this phenotype was looked for and not seen (1):
- ARID2 (AT-rich interaction domain 2): Coffin-Siris syndrome 6 (OMIM:617808, 0/2)

Phenotype: Prominent interphalangeal joints
Identifier: HP:0006237
Synonyms: Prominent hinge joints
Parent terms: is a Abnormal phalangeal joint morphology of the hand
